Organism: Homo sapiens
Source: MSigDB 2026.2.Hs, GO biological process

Members (73):
- CETP (cholesteryl ester transfer protein)
- CHPT1 (choline phosphotransferase 1)
- PCTP (phosphatidylcholine transfer protein)
- LIPC (lipase C, hepatic type)
- APOA4 (apolipoprotein A4)
- SLC44A3 (solute carrier family 44 member 3)
- LDLR (low density lipoprotein receptor)
- ABCA3 (ATP binding cassette subfamily A member 3)
- APOA1 (apolipoprotein A1)
- PLA2G6 (phospholipase A2 group VI)
- PLA2G15 (phospholipase A2 group XV)
- GDPD3 (glycerophosphodiester phosphodiesterase domain containing 3)
- PCYT1B (phosphate cytidylyltransferase 1B, choline)
- SLC44A4 (solute carrier family 44 member 4)
- NR1H2 (nuclear receptor subfamily 1 group H member 2)
- PLA2G5 (phospholipase A2 group V)
- MBOAT1 (membrane bound glycerophospholipid O-acyltransferase 1)
- PLA2G2D (phospholipase A2 group IID)
- LPCAT4 (lysophosphatidylcholine acyltransferase 4)
- PEMT (phosphatidylethanolamine N-methyltransferase)
- STARD7 (StAR related lipid transfer domain containing 7)
- APOA2 (apolipoprotein A2)
- PLAAT3 (phospholipase A and acyltransferase 3)
- OC90 (otoconin 90)
- LPCAT1 (lysophosphatidylcholine acyltransferase 1)
- PLA2G2A (phospholipase A2 group IIA)
- ACSL3 (acyl-CoA synthetase long chain family member 3)
- PLA2G2F (phospholipase A2 group IIF)
- LPGAT1 (lysophosphatidylglycerol acyltransferase 1)
- SLC44A1 (solute carrier family 44 member 1)
- ABHD4 (abhydrolase domain containing 4, N-acyl phospholipase B)
- LCAT (lecithin-cholesterol acyltransferase)
- TMEM86B (transmembrane protein 86B)
- LPCAT3 (lysophosphatidylcholine acyltransferase 3)
- CHKB (choline kinase beta)
- STARD10 (StAR related lipid transfer domain containing 10)
- PLA2G10 (phospholipase A2 group X)
- CHAT (choline O-acetyltransferase)
- PLAAT2 (phospholipase A and acyltransferase 2)
- MBOAT2 (membrane bound glycerophospholipid O-acyltransferase 2)
- PLAAT1 (phospholipase A and acyltransferase 1)
- CAPN2 (calpain 2)
- LPCAT2 (lysophosphatidylcholine acyltransferase 2)
- DBI (diazepam binding inhibitor, acyl-CoA binding protein)
- RAB38 (RAB38, member RAS oncogene family)
- PLA2G7 (phospholipase A2 group VII)
- PLA2G2E (phospholipase A2 group IIE)
- PLA2G4A (phospholipase A2 group IVA)
- PLA2G4C (phospholipase A2 group IVC)
- SLC44A5 (solute carrier family 44 member 5)
- ABHD3 (abhydrolase domain containing 3, phospholipase)
- PLAAT4 (phospholipase A and acyltransferase 4)
- NR1H3 (nuclear receptor subfamily 1 group H member 3)
- PNPLA8 (patatin like domain 8, phospholipase A2)
- GPAT4 (glycerol-3-phosphate acyltransferase 4)
- SCARB1 (scavenger receptor class B member 1)
- PLB1 (phospholipase B1)
- PNPLA7 (patatin like domain 7, lysophospholipase)
- PLA2G4B (phospholipase A2 group IVB)
- PLA2G1B (phospholipase A2 group IB)
- PNPLA6 (patatin like domain 6, lysophospholipase)
- PLA2G2C (phospholipase A2 group IIC)
- APOC1 (apolipoprotein C1)
- CHKA (choline kinase alpha)
- MBOAT7 (membrane bound acylglycerophosphatidylinositol O-acyltransferase MBOAT7)
- ENPP2 (ectonucleotide pyrophosphatase/phosphodiesterase 2)
- PLA2G3 (phospholipase A2 group III)
- MFSD2A (MFSD2 lysolipid transporter A, lysophospholipid)
- CEPT1 (choline/ethanolamine phosphotransferase 1)
- PNLIPRP2 (pancreatic lipase related protein 2 (gene/pseudogene))
- PCYT1A (phosphate cytidylyltransferase 1A, choline)
- SLC44A2 (solute carrier family 44 member 2 (CTL2 blood group))
- PON1 (paraoxonase 1)

Gene list: GOBP_PHOSPHATIDYLCHOLINE_METABOLIC_PROCESS
phosphatidylcholine metabolic process
Exact source: GO:0046470
